Organism: Danio rerio
Source: Alliance of Genome Resources curated wild-type expression
Aspect: zebrafish anatomy

Genes expressed here (35):
- adamts15a (ADAM metallopeptidase with thrombospondin type 1 motif, 15a): (Hatching:Long-pec, RNA in situ) PMID:25879701
- bmp5 (bone morphogenetic protein 5): (Larval:Day 4, RNA in situ) PMID:27790787
- chrna4b (cholinergic receptor, nicotinic, alpha 4b): (Pharyngula:Prim-5, RNA in situ) PMID:19301390
- dlb (deltaB): (Hatching:Pec-fin, RNA in situ) PMID:21791527
- dlx2a (distal-less homeobox 2a): (Pharyngula:Prim-5, RNA in situ) PMID:32061871; (Pharyngula:Prim-5, RNA in situ) PMID:25607881; 26 more
- dlx3b (distal-less homeobox 3b): (Larval:Day 4, RNA in situ) PMID:16509892; (Pharyngula:Prim-15, RNA in situ) PMID:21073867
- dlx4b (distal-less homeobox 4b): (Hatching:Long-pec, RNA in situ) PMID:16509892
- dlx5a (distal-less homeobox 5a): (Pharyngula:Prim-15, RNA in situ) PMID:21073867; (Larval:Protruding-mouth, RNA in situ) PMID:16509892
- dlx6a (distal-less homeobox 6a): (Larval:Protruding-mouth, RNA in situ) PMID:16509892; (Pharyngula:Prim-15, RNA in situ) PMID:21073867
- edn1 (endothelin 1): (Pharyngula:Prim-25, RNA in situ) PMID:10934026; (Pharyngula:Prim-25, RNA in situ) PMID:32061871; 2 more
- epha4b (eph receptor A4b): (Pharyngula:Prim-15, RNA in situ) PMID:10934026
- etsrp (ETS1-related protein): (Pharyngula:Prim-25, RNA in situ) PMID:28746880
- etv4 (ETS variant transcription factor 4): (Pharyngula:Prim-5, RNA in situ) PMID:23992145
- etv5b (ETS variant transcription factor 5b): (Pharyngula:Prim-5, RNA in situ) PMID:23992145
- fli1 (Fli-1 proto-oncogene, ETS transcription factor): (Pharyngula:Prim-5, RNA in situ) PMID:22589745
- hand2 (heart and neural crest derivatives expressed 2): (Pharyngula:Prim-5, RNA in situ) PMID:10934026; (Pharyngula:Prim-15, RNA in situ) PMID:21073867; 6 more
- hapln1a (hyaluronan and proteoglycan link protein 1a): (Pharyngula:Prim-15, RNA in situ) PMID:19267601
- hoxa3a (homeobox A3a): (Larval:Protruding-mouth, RNA in situ) PMID:20498049
- hoxb3a (homeobox B3a): (Larval:Protruding-mouth, RNA in situ) PMID:20498049
- irx3a (iroquois homeobox 3a): (Pharyngula:Prim-5, RNA in situ) PMID:34338288
- kdm6a (lysine demethylase 6A): (Larval:Protruding-mouth, RNA in situ) PMID:23354975
- kdrl (kinase insert domain receptor like): (Pharyngula:Prim-25, RNA in situ) PMID:28746880
- msc (musculin (activated B-cell factor-1)): (Segmentation:26+ somites, RNA in situ) PMID:21347725
- msx1a (muscle segment homeobox 1a): (Pharyngula:Prim-5, RNA in situ) PMID:10934026
- myf5 (myogenic factor 5): (Hatching:Long-pec, RNA in situ) PMID:19409884; (Pharyngula:Prim-15, RNA in situ) PMID:19409884; 2 more
- nkx2-5 (NK2 homeobox 5): (Pharyngula:Prim-15, RNA in situ) PMID:30067987
- satb2 (SATB homeobox 2): (Pharyngula:Prim-25, RNA in situ) PMID:21089028
- six1b (SIX homeobox 1b): (Pharyngula:Prim-25, RNA in situ) PMID:19409884; (Pharyngula:Prim-15, RNA in situ) PMID:19409884
- snai1a (snail family zinc finger 1a): (Hatching:Pec-fin, RNA in situ) PMID:8306883; (Pharyngula:Prim-25, RNA in situ) PMID:8306883; 1 more
- sox9a (SRY-box transcription factor 9a): (Larval:Protruding-mouth, RNA in situ) PMID:26030420; (Hatching:Long-pec, RNA in situ) PMID:26030420; 1 more
- tcf21 (transcription factor 21): (Pharyngula:Prim-15, RNA in situ) PMID:18338789; (Pharyngula:Prim-15, RNA in situ) PMID:30427827
- th (tyrosine hydroxylase): (Larval:Protruding-mouth, immunohistochemistry) PMID:10191060
- tie1 (tyrosine kinase with immunoglobulin-like and EGF-like domains 1): (Pharyngula:Prim-25, RNA in situ) PMID:28746880; (Pharyngula:Prim-25, RNA in situ) PMID:30067987
- twist1a (twist family bHLH transcription factor 1a): (Hatching:Long-pec, RNA in situ) PMID:23165295
- wnt9b (wingless-type MMTV integration site family, member 9B): (Pharyngula:Prim-5, RNA in situ) PMID:18694329

Further genes annotated to more specific terms (13):
adarb1a, brpf1, cdh5, col15a1b, eif3ea, fstb, gcm2, gnav1, hdac4, ihhb, mir126a, runx2b, stat4

Structure: pharyngeal arch 3
Identifier: ZFA:0001606
Synonyms: branchial arch 1; gill arch 1; visceral arch 3
Parent terms: is a pharyngeal arch 3-7
Child terms with annotated genes: pharyngeal arch 3 skeleton (15); aortic arch 3 (6)
